microRNA set: NPC2
Species: Homo sapiens
Database: miEAA, NPInter mature

microRNAs (45):
hsa-miR-520e-3p, hsa-miR-195-3p, hsa-miR-224-3p, hsa-miR-922, hsa-miR-15b-3p, hsa-miR-302d-3p, hsa-miR-452-3p, hsa-miR-548c-3p, hsa-miR-30a-3p, hsa-miR-302e, hsa-miR-30c-1-3p, hsa-miR-302b-3p, hsa-miR-4291, hsa-miR-3065-3p, hsa-miR-497-3p, hsa-miR-634, hsa-miR-16-1-3p, hsa-miR-15a-3p, hsa-miR-1203, hsa-miR-148b-3p, hsa-miR-217-5p, hsa-miR-181a-2-3p, hsa-miR-373-3p, hsa-miR-520d-3p, hsa-miR-494-3p,
hsa-miR-4251, hsa-miR-653-5p, hsa-miR-372-3p, hsa-miR-589-3p, hsa-miR-30b-3p, hsa-miR-141-3p, hsa-miR-4277, hsa-miR-520a-3p, hsa-miR-1208, hsa-miR-4311, hsa-miR-302c-3p, hsa-miR-302a-3p, hsa-miR-30e-3p, hsa-miR-30d-3p, hsa-miR-424-3p, hsa-miR-20a-3p, hsa-miR-520b-3p, hsa-miR-520c-3p, hsa-miR-2276-3p, hsa-miR-512-3p
